GO term: RNA polymerase complex
Species: Candida albicans SC5314
Database: Gene Ontology annotations
Description: Any complex that possesses RNA polymerase activity; generally comprises a catalytic subunit and one or more additional subunits.
Identifier: GO:0030880
Synonyms: multisubunit RNA polymerase
Parent terms: is a transferase complex, transferring phosphorus-containing groups; is a intracellular protein-containing complex
Child terms with annotated genes: DNA-directed RNA polymerase complex (74)
Aspect: cellular component
Evidence codes: IEA electronic annotation

Genes annotated directly (2):
- CAALFM_C504990WA (DNA-directed RNA polymerase III subunit): part of, IEA
- RPB4 (DNA-directed RNA polymerase II subunit): part of, IEA

Further genes annotated to more specific terms (72):
- CAALFM_C101590CA (DNA-directed RNA polymerase II subunit RPB2)
- CAALFM_C101820CA (TFIIH complex kinase subunit)
- CAALFM_C105230WA (DNA-directed RNA polymerase III subunit)
- CAALFM_C107280CA (TFIIH complex subunit)
- CAALFM_C107490CA (DNA-directed DNA polymerase alpha subunit)
- CAALFM_C107810CA (uncharacterized protein)
- CAALFM_C110120CA (transcription factor TFIIE subunit)
- CAALFM_C112820CA (DNA-directed RNA polymerase core subunit)
- CAALFM_C200220CA (transcription factor IIF subunit)
- CAALFM_C201070WA (DNA-directed RNA polymerase I subunit)
- CAALFM_C201490CA (TFIIH/NER complex subunit)
- CAALFM_C202120WA (RNA polymerase specificity factor)
- CAALFM_C202500WA (TATA-binding protein-associated factor TAF7)
- CAALFM_C207200WA (DNA-directed RNA polymerase II core subunit)
- CAALFM_C208630CA (uncharacterized protein)
- CAALFM_C210680WA (uncharacterized protein)
- CAALFM_C303930WA (uncharacterized protein)
- CAALFM_C306550CA (TFIIH complex subunit)
- CAALFM_C403040WA (DNA-directed RNA polymerase core subunit)
- CAALFM_C403090WA (transcription initiation factor IIA large subunit)
- CAALFM_C404120CA (TFIIH/NER complex subunit)
- CAALFM_C405630WA (DNA-directed RNA polymerase II core subunit)
- CAALFM_C407060WA (DNA-directed RNA polymerase III core subunit)
- CAALFM_C500280CA (ribonuclease)
- CAALFM_C503830CA (chromatin modification protein)
- CAALFM_C505350WA (DNA primase subunit)
- CAALFM_C600640CA (TFIIH/NER complex subunit)
- CAALFM_C603210CA (DNA-directed RNA polymerase III subunit)
- CAALFM_C702160WA (uncharacterized protein)
- CAALFM_CR01950WA (DNA-directed RNA polymerase I subunit)
- CAALFM_CR02890CA (DNA-directed RNA polymerase III subunit)
- CAALFM_CR02970CA (TFIIH/NER complex ATPase/helicase subunit)
- CAALFM_CR04450CA (chromatin modification protein)
- CAALFM_CR05550CA (DNA-directed RNA polymerase III core subunit)
- CAALFM_CR05560WA (TFIIH/NER complex subunit)
- CDC73 (Cdc73p)
- CGA1
- CTR9
- KIN28
- POL1 (DNA-directed DNA polymerase alpha catalytic subunit)
- PRI2 (DNA primase subunit)
- RFA2 (Rfa2p)
- RPA12 (DNA-directed RNA polymerase I core subunit)
- RPA135 (DNA-directed RNA polymerase I core subunit)
- RPA190 (DNA-directed RNA polymerase I core subunit)
- RPB11 (DNA-directed RNA polymerase II core subunit)
- RPB7 (DNA-directed RNA polymerase II subunit)
- RPB8 (DNA-directed RNA polymerase core subunit)
- RPC10 (DNA-directed RNA polymerase core subunit)
- RPC11 (DNA-directed RNA polymerase III core subunit)
- RPC19 (DNA-directed RNA polymerase core subunit)
- RPC31 (DNA-directed RNA polymerase III subunit)
- RPC40 (DNA-directed RNA polymerase core subunit)
- RPC53 (DNA-directed RNA polymerase III subunit)
- RPO21 (DNA-directed RNA polymerase II subunit RPB1)
- RPO26 (DNA-directed RNA polymerase core subunit)
- RPO41 (DNA-directed RNA polymerase)
- RPP2B (ribosomal protein P2)
- RTF1 (Rtf1p)
- TAF10
- TAF12
- TAF12L
- TAF14 (TATA-binding protein-associated factor)
- TAF145 (Taf145p)
- TAF19 (Taf19p)
- TAF4 (Taf4p)
- TAF60 (Taf60p)
- TFA1 (transcription factor TFIIE subunit)
- TFB3 (TFIIH/NER complex subunit)
- TFG1 (transcription factor IIF subunit)
- TOA2 (transcription initiation factor IIA subunit gamma)
- TSM1 (Tsm1p)
